# hereditary systemic amyloidosis 5

Organism: Rattus norvegicus
Source: Rat Genome Database disease ontology annotations
Evidence codes: ISO sequence orthology

This disease is a rare amyloidosis that can affect the viscera, with severe involvement when located in the kidneys and liver. Renal dysfunction of varying severity may be the predominant manifestation. Massive hepatic hemorrhage constitutes the other severe visceral involvement. Dermatologic manifestations are rare.

Genes annotated directly (1):
- Lyz2 (lysozyme 2): ISO from OMIM; ISO from ClinVar PMID:25741868

Identifier: DOID:9009119
Synonyms: AMYLD5
Parent terms: is a Familial Amyloidosis
